Organism: Rattus norvegicus
Source: Rat Genome Database, Mammalian Phenotype annotations

Genes whose perturbation gives this phenotype (1):
- Fmr1 (fragile X messenger ribonucleoprotein 1): PMID:38378836; PMID:38107412

Phenotype: increased paired-pulse inhibition
elevation in the suppressive response of central synapses when activated twice in rapid succession
Identifier: MP:0014255
Synonyms: elevated PPD; enhanced PPI; increased paired pulse depression
Parent terms: is a abnormal paired-pulse inhibition
